Pathway: 5HT4 type receptor mediated signaling pathway
Species: Mus musculus
Database: PANTHER Pathway, Enrichment Map gene sets
Identifier: P04376
Note: members projected from human orthologs

Genes (17):
- Htr4 (5 hydroxytryptamine (serotonin) receptor 4)
- Gng12 (guanine nucleotide binding protein (G protein), gamma 12)
- Gnal (guanine nucleotide binding protein, alpha stimulating, olfactory type)
- Gng7 (guanine nucleotide binding protein (G protein), gamma 7)
- Gnb1 (guanine nucleotide binding protein (G protein), beta 1)
- Gnb4 (guanine nucleotide binding protein (G protein), beta 4)
- Gnb2 (guanine nucleotide binding protein (G protein), beta 2)
- Gng10 (guanine nucleotide binding protein (G protein), gamma 10)
- Gng3 (guanine nucleotide binding protein (G protein), gamma 3)
- Gng4 (guanine nucleotide binding protein (G protein), gamma 4)
- Gnb3 (guanine nucleotide binding protein (G protein), beta 3)
- Adcy7 (adenylate cyclase 7)
- Gnb5 (guanine nucleotide binding protein (G protein), beta 5)
- Adcy2 (adenylate cyclase 2)
- Gng8 (guanine nucleotide binding protein (G protein), gamma 8)
- Gngt2 (guanine nucleotide binding protein (G protein), gamma transducing activity polypeptide 2)
- Gng2 (guanine nucleotide binding protein (G protein), gamma 2)
